# succinate transmembrane transport

Organism: Macaca mulatta
Source: Gene Ontology annotations
Aspect: biological process
Evidence codes: IBA biological aspect of ancestor; IEA electronic annotation

The process in which succinate is transported across a membrane.

Genes annotated directly (5):
- SLC13A3 (solute carrier family 13 member 3): involved in, IBA; IEA
- SLC13A5 (solute carrier family 13 member 5): involved in, IEA
- SLC25A10 (solute carrier family 25 member 10): involved in, IBA
- SLC16A1 (solute carrier family 16 member 1): involved in, IEA
- SLC13A2 (solute carrier family 13 member 2): involved in, IBA; IEA

Identifier: GO:0071422
Synonyms: succinate membrane transport; transmembrane succinate transport
Parent terms: is a succinate transport; is a carboxylic acid transmembrane transport
